Gene set: TG(18:0/22:5(4Z,7Z,10Z,13Z,16Z)/18:3(9Z,12Z,15Z))
Species: Homo sapiens
Database: Harmonizome dataset HMDB Metabolites of Enzymes
Link: http://www.hmdb.ca/metabolites/HMDB45282
Set type: metabolite
Association: protein-metabolite associations by manual literature curation
Measurement: association by literature curation

Genes (34):
PNLIP, MOGAT2, MGLL, APOA5, CPT1A, CD36, MOGAT1, DGAT2, CEL, PNLIPRP1, DGAT1, APOB, CES1, APOA4, APOE, MOGAT3, PNPLA3, LIPE, LIPA, CETP, CPT2, SLC27A1, MTTP, PNPLA4, PLB1,
LIPC, CPT1B, PNLIPRP2, P4HB, APOA1, APOC3, LPL, LIPF, LIPG
